# neuron fate determination

Organism: Drosophila melanogaster
Source: Gene Ontology annotations
Aspect: biological process
Evidence codes: IGI genetic interaction; IMP mutant phenotype

The process in which a cell becomes capable of differentiating autonomously into a neuron regardless of its environment; upon determination, the cell fate cannot be reversed.

Genes annotated directly (3):
- Hey (Hairy/E(spl)-related with YRPW motif): involved in, IMP PMID:20040486
- mam (mastermind): involved in, IGI with N PMID:9917364
- N (Notch): involved in, IMP PMID:9917364

Further genes annotated to more specific terms (6):
- Ras85D (Ras oncogene at 85D)
- rho (rhomboid)
- S (Star)
- Egfr (Epidermal growth factor receptor)
- spi (spitz)
- Sos (Son of sevenless)

Identifier: GO:0048664
Parent terms: is a cell fate determination; part of neuron fate commitment
Child terms with annotated genes: photoreceptor cell fate determination (6)
